fluoride export across plasma membrane
Candida albicans SC5314, Gene Ontology annotations

The directed movement of fluoride ions from inside of a cell, across the plasma membrane and into the extracellular region.

Identifier: GO:0140116
Parent terms: is a export across plasma membrane; is a fluoride transmembrane transport
Aspect: biological process
Evidence codes: IEA electronic annotation

Genes annotated directly (1):
- CAALFM_C700270WA (fluoride transporter): acts upstream of or within, IEA
